# recombinational repair (GO:0000725)

Organism: Caenorhabditis elegans
Source: WormEnrichr library GO Biological Process AutoRIF
Set type: genes linked to the term through PubMed papers that mention both

Genes (10):
- cku-80 (ATP-dependent DNA helicase II subunit 2;Ku C-terminal domain-containing protein;Ku_PK_bind domain-containing protein)
- gen-1 (GEN1 Holliday junction resolvase homolog)
- helq-1 (Helicase POLQ-like)
- him-6 (RecQ-like DNA helicase blm-1)
- mus-81 (Crossover junction endonuclease MUS81)
- pha-1 (F-box domain-containing protein;FTH domain-containing protein)
- rfs-1 (RAD51-like protein 1)
- slx-1 (Structure-specific endonuclease subunit SLX1 homolog)
- spo-11 (DNA topoisomerase (ATP-hydrolyzing);Meiotic recombination protein spo-11)
- xpf-1 (DNA repair endonuclease XPF)
